Gene set: HP_EEG_WITH_POLYSPIKE_WAVE_COMPLEXES
Species: Homo sapiens
Database: MSigDB 2026.2.Hs, Human Phenotype Ontology
Description: EEG with polyspike wave complexes. The presence of complexes of repetitive spikes and waves in EEG. [HPO_CONTRIBUTOR:jalbers]
Exact source: HP:0002392

Members (41):
PSAT1, SYNGAP1, ADGRG1, CHD2, CLCN2, SLC2A1, EFHC1, PGAP3, APC2, COL4A2, GABRA1, PIGO, INPP4A, SRPX2, PIGL, SCN1A, AP2M1, SLC6A1, CILK1, NEXMIF, AKT3, PIGV, SPTAN1, GABRD, KCNC2,
YWHAG, CSTB, MTOR, CACNB4, PIK3CA, PI4KA, YEATS2, PIGY, GABRG2, KCNQ3, PRICKLE1, JRK, PGAP2, PIGW, SCARB2, SETD1B
